Organism: Homo sapiens
Source: Probes & Drugs

Targets (6):
- ALDH1A1 (aldehyde dehydrogenase 1 family member A1): biochemical pActivity 4.65
- KMT2A (lysine methyltransferase 2A): biochemical pActivity 4.9
- LMNA (lamin A/C): biochemical pActivity 4.55
- MAPT (microtubule associated protein tau): biochemical pActivity 5.18
- MEN1 (menin 1): biochemical pActivity 4.9
- RORC (RAR related orphan receptor C): biochemical pActivity 4.95

Compound: WAY-627483
